negative regulation of low-density lipoprotein particle receptor binding (GO:1905596)
Homo sapiens, miEAA, GO Annotations mature

microRNAs (2):
- hsa-miR-27b-3p
- hsa-miR-148a-3p
